MELAS syndrome
Danio rerio, Alliance of Genome Resources disease annotations

A mitochondrial encephalomyopathy that is characterized by mitochondrial myopathy, encephalopathy, lactic acidosis, and stroke-like episodes, has symptom myalgia, motor weakness, headaches, seizures, and stroke-like episodes with acute hemiparesis and severe headaches, and develops_from mutation in mitochondrial genes including MT-TL1, which encodes tRNA proteins.

Identifier: DOID:3687
Synonyms: JUVENILE MYOPATHY, ENCEPHALOPATHY, LACTIC ACIDOSIS AND STROKE; MELAS; mitochondrial encephalomyopathy, lactic acidosis, and stroke-like episodes; Mitochondrial Myopathy, Encephalopathy, Lactic Acidosis, And Stroke-Like Episodes; mitochondrial myopathy-encephalopathy-lactic acidosis-stroke; mitochondrial myopathy, lactic acidosis, stroke-like episode
Parent terms: is a brain small vessel disease; is a syndrome; is a mitochondrial encephalomyopathy; is a Metabolic Brain Diseases, Inborn
Evidence codes: IEA electronic annotation

Associated genes (3):
- mt-co3 (cytochrome c oxidase III, mitochondrial): implicated via orthology, IEA based on MT-CO3 (Hsa)
- mt-nd1 (NADH dehydrogenase 1, mitochondrial): implicated via orthology, IEA based on MT-ND1 (Hsa)
- mt-nd5 (NADH dehydrogenase 5, mitochondrial): implicated via orthology, IEA based on MT-ND5 (Hsa)
